GO term: autophagy of mitochondrion
Species: Sus scrofa
Database: Gene Ontology annotations
Description: The autophagic process in which mitochondria are delivered to a type of vacuole and degraded in response to changing cellular conditions.
Identifier: GO:0000422
Parent terms: is a autophagy
Child terms with annotated genes: mitophagy (42); mitophagy by internal vacuole formation (1)
Aspect: biological process
Evidence codes: IBA biological aspect of ancestor; IEA electronic annotation

Genes annotated directly (3):
- FBXL4 (F-box and leucine rich repeat protein 4): involved in, IEA
- CISD2 (CDGSH iron sulfur domain 2): involved in, IBA; IEA
- PINK1 (PTEN induced kinase 1): involved in, IBA; IEA

Genes annotated directly: involved in, IBA (8):
- ATG2A (autophagy related 2A)
- FUNDC1 (FUN14 domain containing 1)
- FUNDC2 (FUN14 domain containing 2)
- WIPI1 (WD repeat domain, phosphoinositide interacting 1)
- WDR45 (WD repeat domain 45)
- ATG2B (autophagy related 2B)
- RB1CC1 (RB1 inducible coiled-coil 1)
- ATG3 (autophagy related 3)

Further genes annotated to more specific terms (42):
ARHGAP26, BECN2, NIPSNAP3A, MFN2, OGT, NIPSNAP2, VCP, SPATA18, ULK1, ATG5, ATG4C, LOC100739365, ULK2, PRKN, ATG14, AMBRA1, NIPSNAP1, SNX30, SQSTM1, ATG4B, HDAC6, SNX7, BNIP3, ATG4A, UBXN6,
RIMOC1, OPTN, LRBA, ATG4D, ATG9A, ATG7, MAP1LC3C, CLEC16A, BECN1, GABARAPL2, ATG9B, A0A4X1VC33, EIF2S1, A0A5G2QRP7, A0A8W4FLR3, ATG10, ULK3
